# cellular response to cold

Organism: Xenopus laevis
Source: Gene Ontology annotations
Aspect: biological process
Evidence codes: ISS sequence or structural similarity

Any process that results in a change in state or activity of a cell (in terms of movement, secretion, enzyme production, gene expression, etc.) as a result of a cold stimulus, a temperature stimulus below the optimal temperature for that organism.

Genes annotated directly (1):
- foxo1.L (forkhead box O1 L homeolog): acts upstream of or within, ISS PMID:22510882

Identifier: GO:0070417
Synonyms: cellular response to cold stress
Parent terms: is a response to cold; is a cellular response to stress
